Organism: Homo sapiens
Source: singleCellBase
Tissue: Breast

Markers, PMID 32790115 (1):
- MKI67 (marker of proliferation Ki-67)

Markers, PMID 32790115 (2):
- CD200 (CD200 molecule)
- CXCL13 (C-X-C motif chemokine ligand 13)

Markers, PMID 29961579 (6):
GZMB GZMA PFN1 GNLY GMZM GZMH

Markers, PMID 29961579 (6):
- CTLA4 (cytotoxic T-lymphocyte associated protein 4)
- FOXP3 (forkhead box P3)
- LAG3 (lymphocyte activating 3)
- PDCD1 (programmed cell death 1)
- TIGIT (T cell immunoreceptor with Ig and ITIM domains)
- TNFRSF4 (TNF receptor superfamily member 4)

Markers, PMID 29961579 (4):
- CD4 (CD4 molecule)
- CD3
- PTPRC (protein tyrosine phosphatase receptor type C)
- FOXP3 (forkhead box P3)

Markers, PMID 29961579 (3):
CD3 CD8A CD4

Markers, PMID 29961579 (4):
- CD3
- IL7R (interleukin 7 receptor)
- CD4 (CD4 molecule)
- CD8A (CD8 subunit alpha)

Markers, PMID 29961579 (2):
- CD3
- PTPRC (protein tyrosine phosphatase receptor type C)

Markers, PMID 29961579 (3):
CD4 CD45CD3CD8 PTPRC

Markers, PMID 29961579 (3):
PTPRC, CD5, CD45CD3CD4

Markers, PMID 32790115 (1):
FOXP3

Markers, PMID 32790115 (2):
BATF, FOXP3

Markers, PMID 32790115 (1):
- CD3D (CD3 delta subunit of T-cell receptor complex)

Cell type: T cells, Breast
Subtypes: Proliferating T cells; T follicular helper cells; Cytotoxic T cells; Exhausted T cells_t regulatory cells; Regulatory T cells (Treg); Naive T-cells; CD8 T cells; CD4 T cells
Papers: Stromal cell diversity associated with immune evasion in Human triple-negative breast cancer | Single-Cell Map of Diverse Immune Phenotypes in the Breast Tumor Microenvironment
